microRNA set: positive regulation of tight junction disassembly (GO:1905075)
Species: Homo sapiens
Database: miEAA, GO Annotations indirect mature

microRNAs (54):
hsa-miR-181c-5p hsa-miR-27b-3p hsa-miR-3156-5p hsa-miR-4668-5p hsa-miR-204-3p hsa-miR-29a-3p hsa-miR-204-5p hsa-miR-130a-3p hsa-miR-128-3p hsa-miR-6888-3p hsa-miR-216a-3p hsa-let-7f-5p hsa-miR-135b-5p hsa-miR-6795-3p hsa-miR-376c-3p hsa-miR-202-5p hsa-miR-6826-3p hsa-miR-3153 hsa-miR-29b-3p hsa-miR-199a-5p hsa-miR-101-3p hsa-miR-490-3p hsa-let-7c-5p hsa-miR-6831-5p hsa-miR-6783-3p
hsa-let-7g-5p hsa-miR-142-3p hsa-miR-6852-5p hsa-miR-4643 hsa-miR-6742-3p hsa-let-7b-5p hsa-miR-8063 hsa-miR-379-5p hsa-miR-4646-5p hsa-miR-20a-5p hsa-miR-140-5p hsa-miR-8083 hsa-miR-3681-3p hsa-miR-27a-3p hsa-miR-1343-3p hsa-miR-1283 hsa-miR-3529-5p hsa-miR-6887-3p hsa-miR-4789-3p hsa-let-7d-5p hsa-miR-4480 hsa-miR-181a-5p hsa-miR-3927-3p hsa-miR-466 hsa-miR-98-5p
hsa-miR-10a-5p hsa-miR-6739-5p hsa-miR-6733-5p hsa-miR-939-3p
